Organism: Mus musculus
Source: Enrichr library MGI Mammalian Phenotype Level 4 2024
Set type: genes associated with a phenotype
Resource: http://www.informatics.jax.org/

Genes (12):
- Gfra1 (glial cell line derived neurotrophic factor family receptor alpha 1)
- Grn (granulin)
- Id2 (inhibitor of DNA binding 2)
- Minar2 (membrane integral NOTCH2 associated receptor 2)
- Mir425 (microRNA 425)
- Nr4a2 (nuclear receptor subfamily 4, group A, member 2)
- Park7 (Parkinson disease (autosomal recessive, early onset) 7)
- Pitx3 (paired-like homeodomain transcription factor 3)
- Prkn (parkin RBR E3 ubiquitin protein ligase)
- Slc6a3 (solute carrier family 6 (neurotransmitter transporter, dopamine), member 3)
- Tgfb3 (transforming growth factor, beta 3)
- Vps35 (VPS35 retromer complex component)

Gene set: Loss Of Dopaminergic Neurons MP:0003244
